# MAPK11 (mitogen-activated protein kinase 11)

Organism: Homo sapiens
Source: KEA3, STRING library
Content: functional partners from STRING

Associated proteins (2717):
A1BG-AS1 ABCA2 ABCA3 ABHD17A ABHD8 ABL1 ABL2 ABR ABTB1 ACAP1 ACAP2 ACAP3 ACAT1 ACAT2 ACE ACHE ACTA1 ACTA2 ACTB ACTC1 ACTG1 ACTG2 ACTL10 ACTL6B ACTN1
ACTN2 ACTN3 ACTN4 ACTR1B ACVR1 ACVR1B ACVR1C ACVR2A ACVR2B ACVRL1 ADA ADAM11 ADAM17 ADAP1 ADAP2 ADCK2 ADCK5 ADCY1 ADCY10 ADCY2 ADCY3 ADCY4 ADCY5 ADCY6 ADCY7
ADCY8 ADCY9 ADGB ADM ADORA1 ADORA2A AEBP2 AFF4 AFG2A AFG2B AGAP1 AGAP10P AGAP14P AGAP2 AGAP3 AGAP4 AGAP5 AGAP6 AGFG1 AGFG2 AGO1 AGO3 AGO4 AGT AGTR1
AGTR2 AHI1 AHRR AIFM1 AJUBA AK1 AKT1 AKT1S1 AKT2 AKT3 ALAS1 ALAS2 ALB ALDH18A1 ALDOC ALK ALOX5 ALPL AMBRA1 AMH AMHR2 AMPH ANAPC2 ANGPTL2 ANGPTL6
ANK1 ANK2 ANK3 ANKAR ANKDD1A ANKDD1B ANKEF1 ANKFY1 ANKHD1 ANKK1 ANKLE1 ANKMY2 ANKRA2 ANKRD1 ANKRD10 ANKRD16 ANKRD17 ANKRD18A ANKRD18B ANKRD2 ANKRD20A1 ANKRD20A2P ANKRD20A3P ANKRD20A4P ANKRD22
ANKRD23 ANKRD24 ANKRD26 ANKRD27 ANKRD28 ANKRD29 ANKRD30A ANKRD30B ANKRD30BL ANKRD34A ANKRD35 ANKRD36 ANKRD36B ANKRD36C ANKRD37 ANKRD39 ANKRD42 ANKRD44 ANKRD45 ANKRD46 ANKRD49 ANKRD50 ANKRD52 ANKRD53 ANKRD54
ANKRD55 ANKRD6 ANKRD60 ANKRD61 ANKRD62 ANKRD63 ANKRD65 ANKRD66 ANKRD7 ANKRD9 ANKS1A ANKS1B ANKS3 ANKS4B ANKS6 ANXA1 ANXA2 ANXA5 AP1S1 APAF1 APEX1 APOE APOH APP APPL1
APPL2 AQP1 AQP10 AQP3 AQP7 AQP9 AR ARAF ARAP1 ARAP2 ARAP3 AREL1 ARF1 ARF3 ARF4 ARF5 ARF6 ARFGAP1 ARFGAP2 ARFGAP3 ARHGAP12 ARHGAP15 ARHGAP19 ARHGAP27 ARHGAP29
ARHGAP33 ARHGAP45 ARHGAP9 ARHGDIA ARHGEF11 ARHGEF12 ARHGEF25 ARHGEF28 ARHGEF3 ARID4A ARID4B ARID5A ARL1 ARL10 ARL11 ARL13B ARL14 ARL15 ARL16 ARL17A ARL17B ARL3 ARL4A ARL4C ARL4D
ARL5A ARL5B ARL5C ARL6 ARL8A ARL8B ARL9 ARMC12 ARPC3 ARPC4 ARPC5 ARPC5L ARVCF ASAP1 ASAP2 ASAP3 ASB1 ASB10 ASB11 ASB12 ASB13 ASB14 ASB15 ASB16 ASB18
ASB2 ASB3 ASB4 ASB5 ASB6 ASB7 ASB8 ASB9 ASCC1 ASH2L ASIC1 ASIC3 ASPM ASZ1 ATAD1 ATAD2 ATAD2B ATF1 ATF2 ATF3 ATF6 ATF7 ATG5 ATG7 ATM
ATN1 ATP13A2 ATP1A1 ATP1A3 ATP2A1 ATP2A2 ATP2A3 ATP2B1 ATP2B2 ATP2B3 ATP2B4 ATP2C1 ATP2C2 ATP5F1A ATP5F1B ATP6AP2 ATP6V1A ATP7A ATR ATRX AUH AURKA AURKB AURKC AUTS2
AVPI1 AXIN1 AXL BAG3 BAG6 BARD1 BATF BATF2 BATF3 BAZ1A BBS10 BCKDK BCL10 BCL2 BCL2L1 BCL2L11 BCL2L2 BCL3 BCL6 BCR BDNF BECN1 BGLAP BHLHE22 BIN1
BIN2 BIN3 BIRC6 BLK BLNK BMP1 BMP2 BMP4 BMP7 BMPR1A BMPR1B BMPR2 BMX BNIP2 BOLA2 BOLA2B BOLL BPTF BRAF BRD2 BRD3 BRD4 BRDT BRPF3 BRSK1
BRSK2 BTF3 BTK BUB1B-PAK6 C4A C4B CAAP1 CABLES2 CABP1 CACNA1B CACNA1C CACNB1 CADM4 CALB2 CALCA CALHM2 CALM1 CALM2 CALM3 CALML3 CALML6 CAMK1 CAMK1D CAMK1G CAMK2A
CAMK2B CAMK2D CAMK2G CAMK4 CAMKK1 CAMKK2 CAMKV CAMSAP1 CAMTA2 CAPN1 CAPN10 CAPN11 CAPN12 CAPN13 CAPN14 CAPN15 CAPN2 CAPN3 CAPN5 CAPN6 CAPN7 CAPN8 CAPN9 CAPNS1 CAPNS2
CAPRIN1 CAPS CAPS2 CAPSL CARD16 CARD17P CARD18 CARD6 CARD8 CARD9 CARM1 CASK CASKIN1 CASKIN2 CASP1 CASP10 CASP14 CASP16P CASP2 CASP3 CASP4 CASP5 CASP6 CASP7 CASP8
CASP9 CAT CBLN3 CBX1 CBX2 CBX4 CBX6 CBX8 CCDC106 CCDC120 CCDC144A CCDC61 CCDC78 CCDC8 CCDC85A CCDC85B CCDC85C CCK CCL2 CCL5 CCL7 CCM2 CCN2 CCNB1 CCNB2
CCNC CCND1 CCNE1 CCNE2 CCNK CCNO CCNP CCT2 CCT3 CCT4 CCT5 CCT6A CCT6B CCT7 CD4 CD40 CD40LG CD44 CD68 CD8A CDC14A CDC14B CDC20 CDC20B CDC25A
CDC25B CDC25C CDC27 CDC34 CDC37 CDC37L1 CDC42 CDC42BPA CDC42BPB CDC42BPG CDC45 CDC5L CDC7 CDH15 CDH2 CDH4 CDH5 CDK1 CDK10 CDK12 CDK13 CDK14 CDK15 CDK16 CDK17
CDK18 CDK2 CDK20 CDK3 CDK4 CDK5 CDK5R1 CDK5R2 CDK6 CDK7 CDK9 CDKN1A CDKN1B CDKN2A CDKN2B CDKN2C CDKN2D CDKN3 CDON CDYL CDYL2 CEBPA CEBPB CEBPG CENPE
CEP170B CFAP52 CFLAR CHADL CHD5 CHEK1 CHEK2 CHN1 CHN2 CHP1 CHP2 CHRNE CHUK CIB1 CIB4 CIC CILK1 CIMAP1B CIRBP CIT CLDN1 CLDN10 CLDN5 CLHC1 CLK1
CLK2 CLK3 CLK4 CLTC CLTCL1 CLU CNBD2 CNN1 CNN3 CNPPD1 COL11A2 COPS5 CORO6 COX5B CPLANE2 CPLX1 CPT1B CPT1C CPTP CREB1 CREB5 CREBBP CRH CRK CRP
CRY1 CRY2 CRYAB CS CSE1L CSF2 CSK CSNK1A1L CSNK1D CSNK1E CSNK2A1 CSNK2A2 CSNK2A3 CSTF2 CSTF2T CTCF CTNNA1 CTNNA2 CTNNB1 CTSF CTTNBP2 CTXN1 CUL1 CUL7 CUX1
CUX2 CX3CL1 CXCL1 CXCL10 CXCL5 CXCL6 CXCL8 CXCR4 CYB5A CYB5B CYB5D1 CYB5R1 CYB5R2 CYB5R3 CYB5R4 CYB5R5 CYBA CYBB CYCS CYP19A1 CYP2E1 CYP51A1 CYTH1 CYTH3 DAAM1
DAAM2 DAB2 DAD1 DAPK1 DAPK2 DAPK3 DAXX DAZL DCAF11 DCC DCLK1 DCLK2 DCLK3 DDB1 DDB2 DDIT3 DDR2 DDX6 DDX60 DDX60L DECR1 DENND6B DES DGKE DGKG
DGKQ DHX15 DIABLO DICER1 DIRAS1 DIRAS2 DIRAS3 DIS3 DIS3L DIS3L2 DKK1 DKK3 DLG1 DLG2 DLG3 DLG4 DLK1 DMC1 DMPK DMRT3 DMTN DMWD DNAJA3 DNAJB2 DNAJC10
DNAJC27 DNAJC6 DNAL4 DNASE1L2 DPP7 DRC11 DRC11L DROSHA DRP2 DSCAM DSTYK DUOX1 DUOX2 DUSP1 DUSP10 DUSP12 DUSP13B DUSP14 DUSP15 DUSP16 DUSP18 DUSP19 DUSP2 DUSP21 DUSP22
DUSP23 DUSP26 DUSP28 DUSP29 DUSP3 DUSP4 DUSP5 DUSP6 DUSP7 DUSP8 DUSP9 DUT DVL1 DVL2 DVL3 DYNC1H1 DYNLL2 DYRK1A DYRK1B DYRK2 DYRK3 DYRK4 E4F1 EBF4 ECHDC1
ECHDC2 ECHS1 ECI1 ECI2 ECPAS EDA EDN1 EEF1A1 EEF1A2 EEF1B2 EEF1G EEF2 EEF2K EEPD1 EFHB EFL1 EFNA3 EFNA5 EFNB1 EFNB3 EFTUD2 EGF EGFL7 EGFR EGR1
EGR2 EGR3 EGR4 EHBP1 EHBP1L1 EHHADH EIF2A EIF2AK3 EIF2AK4 EIF4B EIF4E EIF4EBP1 EIF4EBP2 EIF4G2 EIF4H ELAVL1 ELK1 ELK3 ELK4 EML2 EML3 ENDOG ENY2 EP300 EPAS1
EPHA1 EPHA10 EPHA2 EPHA3 EPHA4 EPHA5 EPHA6 EPHA7 EPHA8 EPHB1 EPHB2 EPHB3 EPHB4 EPHB6 EPHX2 EPM2A EPO EPS8L2 ERAS ERBB2 ERBB3 ERBB4 ERCC4 ERF ERG
ERN1 ERN2 ESPL1 ESPN ESPNL ESR1 ESR2 ESS2 ETS1 ETS2 ETV1 ETV2 ETV3 ETV3L ETV4 ETV5 EVI5L EVL EXOC3L1 EZR F3 FA2H FAAH FABP2 FADD
FAM171A2 FANCM FANK1 FARSB FAS FBF1 FBLIM1 FBRSL1 FBXL16 FBXL19 FBXL6 FBXO2 FBXO42 FBXW5 FBXW9 FCER1G FCHO1 FCHO2 FDFT1 FEM1A FEM1B FEM1C FEN1 FER FES
FEV FGF11 FGF12 FGF14 FGF19 FGF2 FGF21 FGF22 FGF3 FGF4 FGF6 FGF8 FGFR1 FGFR2 FGFR3 FGR FHDC1 FHL1 FHL2 FHL3 FHL5 FIGN FIGNL1 FIZ1 FKBP4
FKBP8 FLI1 FLT1 FLT4 FMN1 FMN2 FMNL1 FMR1 FN1 FNDC1 FNTB FOS FOSB FOSL1 FOSL2 FOXG1 FOXO1 FOXO3 FOXO4 FOXO6 FOXP2 FRK FRMD4A FRMD4B FRMPD2
FRS3 FUT8 FXR1 FXR2 FYN FZD9 FZR1 G3BP1 G3BP2 GAB1 GAB2 GABPA GABPB1 GABPB2 GADD45A GADD45G GADD45GIP1 GAK GAPDH GAPDHS GAPVD1 GARNL3 GARS1 GAS2L1 GAS2L3
GAS7 GATA1 GATA4 GCAT GCLC GDF1 GDI1 GDI2 GDNF GEM GFAP GFM1 GFPT1 GFPT2 GGA3 GGT7 GINS2 GIT1 GIT2 GJA1 GJC2 GLI1 GLI4 GLIS1 GLIS2
GLRX3 GLRX5 GMIP GNA11 GNA12 GNA13 GNA14 GNA15 GNAI1 GNAI2 GNAI3 GNAL GNAO1 GNAQ GNAS GNAT1 GNAT2 GNAT3 GNAZ GNB1 GNB2 GNB3 GNB4 GNB5 GNG10
GNG11 GNG12 GNG13 GNG2 GNG3 GNG4 GNG5 GNG7 GNG8 GNGT1 GNGT2 GNRH1 GPD1 GPD1L GPER1 GPN2 GPRIN1 GPSM1 GPX1 GPX4 GPX5 GPX7 GPX8 GRAMD4 GRAP
GRB10 GRB14 GRB2 GRIA1 GRID2IP GRIN1 GRIN2A GRIN2B GRIN2C GRIN3A GRM8 GSK3A GSK3B GSPT1 GSPT2 GSR GSTM4 GSTT2B GTF2A2 GTF3A GUCY1A1 GUCY1A2 GUCY1B1 GUCY2C GUCY2D
GUCY2F H2AB1 H2AC14 H2AC20 H2AC6 H2AC7 H2AJ H2AX H2AZ1 H2AZ2 H2BC1 H2BC11 H2BC12 H2BC12L H2BC13 H2BC14 H2BC15 H2BC17 H2BC21 H2BC3 H2BC5 H2BC9 H3-3A H3-3B H3-5
H3-7 HACE1 HADHA HADHB HAGHL HAL HAND1 HBEGF HBP1 HCK HCN2 HDAC1 HDAC10 HDAC11 HDAC2 HDAC3 HDAC4 HDAC5 HDAC6 HDAC7 HDAC9 HDLBP HECTD1 HECTD2 HECTD3
HECW1 HECW2 HELZ2 HERC3 HERC4 HERC5 HERC6 HES6 HGF HIBCH HIC1 HIF1A HIPK1 HIPK2 HIPK3 HIPK4 HIVEP1 HIVEP2 HMGA1 HMGB1 HMGCR HMOX1 HMX1 HNF4A HNF4G
HNRNPA0 HNRNPA1 HNRNPA1L2 HNRNPA2B1 HNRNPA3 HNRNPAB HNRNPC HNRNPCL1 HNRNPCL2 HNRNPD HNRNPDL HNRNPM HOXB9 HPCA HPCAL4 HPS3 HRAS HS2ST1 HSF1 HSF2 HSF4 HSF5 HSFX1 HSFX2 HSP90AA1
HSP90AB1 HSP90B1 HSPA12A HSPA12B HSPA1A HSPA4 HSPA4L HSPA5 HSPA9 HSPB1 HSPB2 HSPB3 HSPB6 HSPB7 HSPB8 HSPD1 HSPH1 HTRA2 HUNK HUWE1 HYCC1 HYCC2 ICAM1 ICAM5 IDO1
IDUA IFI44 IFI44L IFNG IGDCC3 IGDCC4 IGF1 IGF1R IGF2 IKBKB IKBKE IKBKG IKZF5 IL10 IL13 IL15 IL17A IL18 IL1B IL1R1 IL1RAP IL2 IL20RA IL21 IL24
IL2RA IL2RB IL2RG IL33 IL34 IL36A IL36B IL36G IL36RN IL37 IL38 IL4 IL4I1 IL6 ILF2 ILK ILKAP ILRUN IMPDH1 INA INAVA INF2 INS INSR INSRR
INVS IP6K1 IP6K2 IP6K3 IPMK IPO7 IPO8 IQGAP1 IQGAP2 IQSEC2 IRAK1 IRAK2 IRAK3 IRAK4 IRS1 IRS2 ISCU ISYNA1 ITCH ITGAM ITGB5 ITK ITPKA ITPKB ITPKC
ITSN1 ITSN2 IZUMO4 JAG2 JAK1 JAK2 JAK3 JDP2 JUN JUNB JUND KANK1 KANK2 KANK3 KANK4 KAT2A KAT5 KCNH3 KCNIP2 KCNIP3 KCNIP4 KCNK4 KCTD17 KDM1A KDM1B
KDM6A KDM6B KDR KEAP1 KHSRP KIDINS220 KIF12 KIF16B KIF18A KIF18B KIF19 KIF1C KIF5A KIF5B KIF5C KIFC2 KIT KLC1 KLC2 KLF10 KLF11 KLF13 KLF15 KLF16 KLF2
KLF4 KLF9 KLHDC1 KLHDC10 KLHDC2 KLHDC7B KLHDC9 KLHL24 KLHL29 KLK11 KLK8 KPNB1 KRAS KREMEN1 KREMEN2 KRT1 KRT18 KRT19 KRT8 KSR1 KSR2 LAMP1 LAMP2 LAMP5 LAMTOR3
LAYN LCK LCP1 LEAP2 LEO1 LEP LEPR LIF LIMCH1 LIMD1 LIMK1 LIMK2 LIMS1 LIMS2 LIMS3 LIMS4 LMAN1L LMCD1 LMF2 LMLN LMNA LMNB1 LMNB2 LMNTD1 LMNTD2
LMO7 LMTK3 LONRF2 LPA LPP LRFN4 LRRK1 LRRK2 LSP1 LTA4H LTK LY6H LYN MAFA MAFK MAGED1 MAGI1 MAGI2 MAGI3 MAGIX MAK MALRD1 MAMDC4 MAOA MAOB
MAP1A MAP1B MAP1LC3A MAP1LC3B MAP1LC3B2 MAP1S MAP2K1 MAP2K2 MAP2K3 MAP2K4 MAP2K5 MAP2K6 MAP2K7 MAP3K1 MAP3K10 MAP3K11 MAP3K12 MAP3K13 MAP3K14 MAP3K15 MAP3K19 MAP3K2 MAP3K20 MAP3K21 MAP3K3
MAP3K4 MAP3K5 MAP3K6 MAP3K7 MAP3K8 MAP3K9 MAP4K1 MAP4K2 MAP4K3 MAP4K5 MAP6D1 MAPK1 MAPK10 MAPK12 MAPK13 MAPK14 MAPK15 MAPK3 MAPK6 MAPK8 MAPK8IP1 MAPK8IP2 MAPK8IP3 MAPK9 MAPKAP1
MAPKAPK2 MAPKAPK3 MAPKAPK5 MAPRE1 MAPRE2 MAPRE3 MAPT MARCKS MATK MAX MAZ MBP MCL1 MCM2 MCM3 MCM4 MCM5 MCM6 MCM7 MCM8 MCM9 MCMDC2 MDGA1 MDK MDM2
MED1 MEF2A MEF2B MEF2C MEF2D MEIOSIN MELK MERTK MEST MET METTL14 METTL3 MFAP4 MIB1 MIB2 MICALL2 MIF MINK1 MIOX MITD1 MITF MKI67 MKKS MKNK1 MKNK2
MKRN2OS MLKL MLST8 MMP1 MMP11 MMP13 MMP14 MMP15 MMP17 MMP2 MMP20 MMP24 MMP25 MMP27 MMP3 MMP9 MMRN1 MNMIP1 MOK MOS MOV10 MOV10L1 MPDU1 MPHOSPH8 MPO
MPP2 MPPE1 MRAS MRPL44 MSN MST1R MTOR MTPN MTREX MTSS2 MUS81 MUSK MYB MYC MYCBP2 MYD88 MYEF2 MYF5 MYF6 MYH1 MYH10 MYH11 MYH14 MYH3 MYH4
MYH6 MYH7 MYH7B MYH8 MYH9 MYLK2 MYLK3 MYLK4 MYO18A MYO1G MYO5A MYO5B MYO5C MYO9A MYO9B MYOD1 MYOG MZF1 NAA15 NAA16 NACAD NACC1 NACC2 NANOG NBEAL2
NBL1 NBR1 NCAM1 NCAM2 NCBP1 NCBP2 NCBP2L NCF1 NCF2 NCF4 NCK1 NCK2 NCOA3 NCS1 NEDD4 NEDD4L NEFH NEFL NEFM NEK1 NEK10 NEK11 NEK2 NEK3 NEK4
NEK5 NEK6 NEK7 NEK8 NEK9 NELFB NEO1 NET1 NEURL4 NEUROD2 NEUROD6 NF1 NF2 NFAT5 NFATC4 NFE2L1 NFKB1 NFKB2 NFKBIA NFKBIB NFKBID NFKBIE NFKBIZ NFYA NGEF
NGF NGFR NIM1K NISCH NKPD1 NKRF NLGN2 NLRP3 NLRP4 NLRP5 NLRX1 NME1 NME1-NME2 NME2 NME3 NME4 NME5 NME6 NME7 NME8 NME9 NOD1 NOD2 NOM1 NOS1
NOS2 NOS3 NOTCH1 NOX1 NOX3 NOX4 NOX5 NOXA1 NPDC1 NPEPL1 NPHS1 NPPA NPR1 NPR2 NPR3 NPS NR2F1 NR2F2 NR3C1 NR3C2 NR4A1 NR4A2 NRARP NRAS NRG2
NRGN NSF NSMF NTF3 NTRK1 NTRK2 NTRK3 NUAK1 NUAK2 NUDT12 NUP107 NUP153 NUP37 NVL NXPH3 NYAP1 OBSCN OBSL1 OCLN OGT OMD OPRL1 OSBPL5 OSR2 OSTM1
OXNAD1 OXSR1 P2RX7 P2RY1 PAAF1 PAF1 PAK1 PAK2 PAK3 PAK4 PAK5 PANX2 PAQR6 PARK7 PARP1 PASK PBK PBRM1 PC PCBP1 PCBP2 PCBP3 PCBP4 PCDH8 PCID2
PCMT1 PCYT1A PCYT1B PCYT2 PDGFRA PDGFRB PDHB PDIA2 PDIK1L PDK1 PDK2 PDK3 PDK4 PDP1 PDP2 PDPK1 PEA15 PECAM1 PER1 PER2 PER3 PEX1 PEX6 PFDN2 PFN1
PFN2 PFN4 PGF PGGT1B PGK1 PGK2 PGR PGS1 PHACTR1 PHACTR2 PHACTR3 PHACTR4 PHB2 PHC1 PHC2 PHC3 PHKG1 PHKG2 PHLPP1 PHLPP2 PI4KA PI4KB PIAS1 PIAS2 PIAS3
PIAS4 PICK1 PIDD1 PIGG PIH1D1 PIK3C2A PIK3C2B PIK3C2G PIK3C3 PIK3CA PIK3CB PIK3CD PIK3CG PIK3R1 PIK3R2 PIKFYVE PIM1 PIM2 PIM3 PIP5K1C PKDCC PKMYT1 PKN1 PKN2 PKN3
PLA2G2D PLA2G2F PLA2G4A PLAG1 PLAGL1 PLAGL2 PLCB1 PLCB2 PLCB3 PLCB4 PLCD1 PLCD3 PLCD4 PLCE1 PLCG1 PLCH1 PLCH2 PLCL1 PLCL2 PLCZ1 PLD1 PLD2 PLD6 PLEC PLEKHA5
PLEKHA7 PLEKHG5 PLEKHM1 PLG PLGLB1 PLGLB2 PLXNB1 PLXNB2 PLXNB3 PML PNCK PNMA8B PNPLA6 PNPLA7 POGZ POLE2 POLR1A POLR2A POLR2B POLR2C POLR3A POTEE POTEF POTEI POTEJ
POU6F1 PP2D1 PPARG PPARGC1A PPCDC PPEF1 PPEF2 PPFIA3 PPIB PPIP5K1 PPIP5K2 PPM1A PPM1B PPM1D PPM1E PPM1F PPM1G PPM1K PPM1L PPM1N PPP1CA PPP1CB PPP1CC PPP1R12A PPP1R12B
PPP1R12C PPP1R16A PPP1R16B PPP1R27 PPP1R9B PPP2CA PPP2CB PPP2R2A PPP2R2B PPP2R2C PPP2R2D PPP2R5B PPP3CA PPP3CB PPP3CC PPP3R1 PPP3R2 PPP4C PPP5C PPP5D1P PPP6C PPP6R2 PPTC7 PRDM10 PRDM8
PRDX1 PRDX2 PRDX3 PRDX4 PRDX6 PREX1 PRICKLE1 PRICKLE2 PRICKLE3 PRICKLE4 PRKAA1 PRKAA2 PRKACA PRKACB PRKACG PRKAG1 PRKAG2 PRKAG3 PRKAR1A PRKAR1B PRKAR2A PRKAR2B PRKCD PRKCE PRKCH
PRKCI PRKCQ PRKCZ PRKDC PRKG1 PRKG2 PRKX PRPF19 PRPH PRPS1 PRPS1L1 PRPS2 PRTG PSD PSD2 PSKH1 PSKH2 PSMC6 PSMD1 PSMD10 PSME4 PSTPIP1 PSTPIP2 PTEN PTGER4
PTGS2 PTH PTK2 PTK2B PTK6 PTK7 PTPDC1 PTPN1 PTPN11 PTPN12 PTPN13 PTPN14 PTPN18 PTPN2 PTPN20 PTPN21 PTPN22 PTPN23 PTPN3 PTPN4 PTPN5 PTPN6 PTPN7 PTPN9 PTPRA
PTPRB PTPRC PTPRD PTPRE PTPRF PTPRG PTPRH PTPRJ PTPRK PTPRM PTPRN PTPRN2 PTPRO PTPRQ PTPRR PTPRS PTPRT PTPRU PTPRZ1 PUM1 PUM2 PVALB PWWP2B PXN PYCR3
PYGB QKI RAB11A RAB11B RAB11FIP3 RAB12 RAB14 RAB25 RAB2A RAB2B RAB39A RAB39B RAB3A RAB42 RAB4A RAB4B RAB6B RABEPK RABGEF1 RABGGTB RABL2A RABL2B RABL3 RAC1 RAC2
RAC3 RACK1 RAD1 RAD51 RAD51B RAD51C RAD51D RAF1 RAI1 RAI14 RALA RALB RALGAPA1 RALGAPA2 RALGDS RALGPS1 RALGPS2 RALY RALYL RAP1A RAP1B RAP1GAP RAP1GAP2 RAP2A RAP2B
RAP2C RAPGEF1 RAPGEF3 RAPGEF4 RASD1 RASD2 RASGEF1B RASGRF1 RASGRF2 RASGRP1 RASGRP2 RASGRP3 RASGRP4 RASIP1 RASL10A RASL10B RASL11A RASL11B RASL12 RAVER1 RBBP8NL RBM3 RBM34 RBMX2 RDX
REL RELA REM1 REM2 REN REPIN1 RERG RERGL RESP18 REST RET RETN RFXANK RGL4 RGS11 RGS14 RGS2 RGS20 RGS4 RGS6 RGS7 RGS8 RGS9BP RHBDL1 RHBDL3
RHEB RHEBL1 RHO RHOA RHOB RHOBTB1 RHOBTB2 RHOBTB3 RHOC RHOD RHOF RHOG RHOH RHOJ RHOQ RHOT1 RHOT2 RHOU RHOV RHPN1 RILPL2 RING1 RIOK2 RIPK1 RIPK2
RIPK3 RIPK4 RIT1 RIT2 RNASEL RND1 RND2 RND3 RNF145 RNF2 RNF208 RNF8 ROCK1 ROCK2 ROM1 ROR1 ROR2 ROS1 RPAP3 RPL26 RPP38 RPS21 RPS6 RPS6KA1 RPS6KA2
RPS6KA3 RPS6KA4 RPS6KA5 RPS6KA6 RPS6KB1 RPS6KB2 RPS6KC1 RPS6KL1 RPTOR RRAD RRAS RRAS2 RSPO2 RTCB RUNX2 RUSC2 RUVBL1 RUVBL2 S100A1 S100A3 S1PR2 SACM1L SAG SARM1 SBF1
SBK2 SCAF1 SCAND3 SCARF2 SCEL SCNN1B SCNN1D SCNN1G SCRIB SCRT1 SDK2 SEC22A SEC61B SELE SELP SEMA4D SENP3 SENP6 SENP7 SEPTIN4 SEPTIN5 SEPTIN8 SERPINE1 SERPINE2 SET
SETSIP SF3A3 SFN SFRP4 SGIP1 SGK1 SGK2 SGK3 SGTA SGTB SH2D1A SH3GLB2 SH3PXD2A SH3PXD2B SHANK1 SHANK2 SHC1 SHC2 SHC3 SHC4 SIN3B SIPA1 SIPA1L1 SIPA1L2 SIPA1L3
SIRT1 SKIC2 SKIC3 SKP1 SLC12A2 SLC25A4 SLC26A8 SLC2A10 SLC2A12 SLC2A13 SLC2A4 SLC2A6 SLC2A8 SLC45A1 SLC5A2 SLC66A1 SLC66A2 SLC9A1 SLC9A2 SLC9A3 SLC9A4 SLC9A5 SLC9A6 SLC9A7 SLC9A8
SLC9A9 SLC9B1 SLC9B2 SLC9C1 SLC9C2 SLF1 SLIRP SLMAP SMAD1 SMAD2 SMAD3 SMAD4 SMAD5 SMAD6 SMAD7 SMAD9 SMAP1 SMAP2 SMARCA2 SMARCA4 SMARCB1 SMARCD3 SMG1 SMPD2 SMURF1
SMURF2 SMYD1 SMYD2 SMYD3 SMYD4 SMYD5 SNAI1 SNAPC4 SNCAIP SNPH SNRNP35 SNRNP70 SNTA1 SNX15 SNX29 SNX33 SOCS3 SOD1 SOD2 SOD3 SORCS2 SOS1 SOS2 SOX1 SOX10
SOX11 SOX12 SOX13 SOX14 SOX15 SOX17 SOX18 SOX2 SOX21 SOX3 SOX30 SOX4 SOX5 SOX6 SOX7 SOX8 SOX9 SP1 SP6 SP7 SPAG9 SPAST SPEG SPP1 SPRN
SPTAN1 SPTBN4 SPTBN5 SPTLC1 SPTLC2 SPTLC3 SQSTM1 SRBD1 SRC SREBF1 SREBF2 SRF SRMS SRPK1 SRPK2 SRPK3 SRSF1 SRSF10 SRSF12 SRSF4 SRSF5 SRSF6 SRSF9 SRXN1 SSH1
SSH2 SSH3 STAT1 STAT2 STAT3 STAT4 STAT5A STAT5B STAT6 STIP1 STK11 STK11IP STK16 STK17A STK17B STK24 STK25 STK26 STK3 STK32A STK32B STK32C STK33 STK35 STK38
STK38L STK39 STK4 STK40 STKLD1 STUB1 STX1A STYX STYXL1 STYXL2 SUB1 SUGT1 SUMO2 SUMO3 SUMO4 SUN2 SUOX SUPT20H SUPT3H SUPT4H1 SUPT5H SUPT6H SYAP1 SYCP1 SYK
SYN1 SYNGAP1 SYNJ1 TAB1 TAB2 TAB3 TADA2A TADA2B TAGLN2 TANC1 TANC2 TAOK1 TAOK2 TBC1D22A TBK1 TBKBP1 TBX2 TBX3 TCEA1 TCEA2 TCEA3 TCF12 TCF3 TCF4 TCP1
TCTN2 TEAD1 TEAD2 TEAD3 TEAD4 TEC TEF TELO2 TEN1-CDK3 TES TESC TESK1 TESK2 TFE3 TFEC TGFB1 TGFBR1 TGFBR2 TGM6 TH THBS1 THRA TIA1 TIAL1 TIMM10
TIMP1 TIRAP TLE5 TLR1 TLR10 TLR2 TLR4 TLR6 TLR9 TMCC2 TMEM240 TMEM259 TMTC2 TNF TNFRSF11B TNFRSF19 TNFRSF1A TNFSF11 TNK2 TNKS TNKS2 TNNI3K TNRC6A TNRC6B TNRC6C
TNS1 TNS2 TNS3 TNS4 TOM1 TOM1L1 TOM1L2 TOMM40L TONSL TP53 TP63 TP73 TPPP TPR TPTE TPTE2 TRA2A TRA2B TRABD TRADD TRAF2 TRAF6 TRAP1 TREH TRH
TRIB1 TRIB2 TRIB3 TRIM23 TRIM3 TRIO TRIP12 TRIP13 TRIP6 TRNAU1AP TRPA1 TRPS1 TRPV1 TRRAP TSC2 TSNARE1 TSPYL1 TSPYL2 TSPYL4 TSPYL5 TSPYL6 TSSK1B TSSK2 TSSK3 TSSK4
TSSK6 TTBK1 TTC33 TTLL11 TUBA1A TUBA1B TUBA1C TUBA3C TUBA3D TUBA3E TUBA4A TUBA8 TUBAL3 TUBB TUBB1 TUBB2A TUBB2B TUBB4A TUBB4B TUBB8 TUBB8B TUBD1 TUBE1 TUBG1 TUBG2
TUBGCP3 TUBGCP4 TUBGCP6 TUFM TXK TXN TXNDC2 TXNDC8 TXNIP TYK2 TYRO3 UACA UBE2A UBE2B UBE2C UBE2D1 UBE2D2 UBE2D3 UBE2D4 UBE2E1 UBE2E2 UBE2E3 UBE2G1 UBE2I UBE2J1
UBE2K UBE2L3 UBE2L6 UBE2N UBE2O UBE2R2 UBE2S UBE2T UBE2U UBE2V1 UBE2W UBE2Z UBE3A UBE3B UBE3C UBR2 UBR5 UBXN7 UCN UCP2 UCP3 UHMK1 ULK1 ULK2 ULK3
UMPS UQCRC2 USF1 USH1G USP10 USP32 USP35 UTS2 VAPA VAPB VARS1 VARS2 VAT1 VAV1 VAV2 VAV3 VCAM1 VCL VCP VEGFA VEGFB VGF VIM VKORC1L1 VRK3
VSTM2L VTA1 WAS WASL WDR13 WDR26 WDR27 WDR31 WDR38 WDR49 WDR5 WDR5B WDR88 WDR90 WEE1 WEE2 WIPF1 WIZ WNT1 WNT2 WNT2B WNT4 WNT5A WSB1 WSB2
WSCD1 WSCD2 WT1 WTIP WWC1 WWC2 WWC3 WWP1 WWP2 WWTR1 XBP1 XDH XIAP XPO1 XPO5 XPO6 XRCC3 YAP1 YES1 YJEFN3 YME1L1 YWHAE YWHAG YWHAH YWHAZ
YY1 YY2 ZAP70 ZBED4 ZBTB12 ZBTB17 ZBTB18 ZBTB22 ZBTB24 ZBTB4 ZBTB45 ZBTB46 ZBTB47 ZBTB48 ZBTB7A ZBTB7B ZCRB1 ZDHHC1 ZDHHC8 ZEB2 ZFP1 ZFP36 ZFP36L1 ZFP36L2 ZFP91
ZFPM1 ZFPM2 ZFX ZGLP1 ZHX2 ZIC1 ZIC4 ZMIZ2 ZMYND15 ZNF132 ZNF142 ZNF143 ZNF174 ZNF185 ZNF205 ZNF219 ZNF236 ZNF25 ZNF275 ZNF280A ZNF282 ZNF316 ZNF319 ZNF324 ZNF324B
ZNF337 ZNF358 ZNF436 ZNF446 ZNF467 ZNF469 ZNF48 ZNF488 ZNF512B ZNF513 ZNF516 ZNF524 ZNF536 ZNF541 ZNF575 ZNF579 ZNF580 ZNF596 ZNF618 ZNF628 ZNF629 ZNF646 ZNF653 ZNF668 ZNF692
ZNF710 ZNF714 ZNF76 ZNF768 ZNF775 ZNF777 ZNF784 ZNF787 ZNF821 ZNF837 ZNF853 ZNF862 ZNF865 ZNHIT1 ZXDA ZXDB ZYX
